Organism: Homo sapiens
Source: Harmonizome dataset PFOCR Pathway Figure Associations 2024
Set type: pathway
Association: protein-pathway associations extracted from figures in published literature
Measurement: association by literature curation

Genes (7):
TEAD1, VGLL4, TEAD3, SAV1, TEAD4, TEAD2, MST1

Gene set: PMC11063341__F1
Mechanism of Hippo pathway and the hippo targets of ncRNAs (Pathway Figure Optical Character Recognition, )
Study: PMC11063341
Link: https://pfocr.wikipathways.org/figures/PMC11063341__F1.html
